Organism: Rattus norvegicus
Source: Alliance of Genome Resources disease annotations
Evidence codes: IEA electronic annotation

Associated genes (1):
- Zfpm2 (zinc finger protein, multitype 2): implicated via orthology, IEA based on ZFPM2 (Hsa)

Disease: 46,XY sex reversal 9
A 46 XY sex reversal characterized by an XY karyotype, phenotypically female genitalia and failure to develop secondary sexual characteristics at puberty including menstruation that has material basis in heterozygous mutation in the ZFPM2 gene on chromosome 8q23.1.
Identifier: DOID:0111770
Synonyms: 46,XY sex reversal, ZFPM2-related; SRXY9
Parent terms: is a autosomal dominant disease; is a 46,XY complete gonadal dysgenesis
